protein localization to CENP-A containing chromatin (GO:0061644)
Homo sapiens, miEAA, GO Annotations indirect mature

microRNAs (203):
hsa-miR-3926, hsa-miR-6849-3p, hsa-miR-98-5p, hsa-miR-146a-3p, hsa-miR-16-5p, hsa-miR-3691-3p, hsa-miR-769-5p, hsa-miR-20a-5p, hsa-miR-526b-3p, hsa-miR-5692a, hsa-miR-935, hsa-miR-302e, hsa-miR-512-3p, hsa-miR-142-3p, hsa-miR-20b-5p, hsa-miR-4304, hsa-miR-92b-3p, hsa-miR-5589-5p, hsa-miR-874-3p, hsa-miR-769-3p, hsa-miR-186-5p, hsa-miR-3192-5p, hsa-miR-4728-3p, hsa-miR-3198, hsa-miR-1229-3p,
hsa-miR-222-3p, hsa-miR-6744-3p, hsa-miR-373-3p, hsa-miR-4663, hsa-miR-106b-5p, hsa-miR-212-5p, hsa-miR-1226-3p, hsa-miR-6895-3p, hsa-miR-6727-3p, hsa-miR-365a-5p, hsa-miR-1976, hsa-miR-215-5p, hsa-miR-7160-5p, hsa-miR-520c-3p, hsa-miR-1289, hsa-miR-320b, hsa-miR-3915, hsa-miR-6822-3p, hsa-miR-610, hsa-miR-204-5p, hsa-miR-19b-3p, hsa-miR-4294, hsa-miR-5693, hsa-miR-376c-3p, hsa-miR-1224-5p,
hsa-miR-339-5p, hsa-miR-26b-5p, hsa-miR-6732-3p, hsa-miR-93-5p, hsa-miR-4722-3p, hsa-miR-520a-3p, hsa-miR-593-3p, hsa-miR-4668-5p, hsa-miR-432-5p, hsa-miR-520h, hsa-miR-196a-5p, hsa-miR-302d-3p, hsa-miR-100-5p, hsa-miR-6756-5p, hsa-miR-23b-3p, hsa-miR-5697, hsa-miR-1304-5p, hsa-miR-520e-3p, hsa-let-7a-5p, hsa-miR-5695, hsa-miR-6878-3p, hsa-miR-4314, hsa-miR-638, hsa-miR-4312, hsa-miR-4766-5p,
hsa-miR-1291, hsa-miR-3122, hsa-miR-4279, hsa-miR-887-5p, hsa-miR-320a-3p, hsa-miR-940, hsa-miR-186-3p, hsa-miR-6840-3p, hsa-miR-192-5p, hsa-miR-3662, hsa-miR-4435, hsa-miR-6739-5p, hsa-miR-4784, hsa-miR-6507-3p, hsa-miR-598-3p, hsa-miR-5699-3p, hsa-miR-589-5p, hsa-miR-6769b-5p, hsa-miR-6858-5p, hsa-miR-34a-5p, hsa-miR-6745, hsa-miR-6504-3p, hsa-miR-3913-5p, hsa-miR-6733-5p, hsa-miR-92a-3p,
hsa-miR-1281, hsa-miR-363-5p, hsa-miR-1276, hsa-miR-3646, hsa-miR-204-3p, hsa-miR-520d-3p, hsa-miR-203b-5p, hsa-miR-6766-5p, hsa-miR-6775-3p, hsa-miR-331-3p, hsa-miR-302c-3p, hsa-miR-6513-5p, hsa-miR-4512, hsa-miR-6747-3p, hsa-miR-3176, hsa-miR-26a-5p, hsa-miR-1293, hsa-miR-6075, hsa-miR-302b-3p, hsa-miR-619-5p, hsa-miR-4646-5p, hsa-miR-1228-5p, hsa-miR-181b-5p, hsa-miR-3190-5p, hsa-miR-425-3p,
hsa-miR-615-3p, hsa-miR-8077, hsa-miR-372-3p, hsa-miR-4755-3p, hsa-miR-338-3p, hsa-miR-6778-3p, hsa-miR-4309, hsa-miR-342-3p, hsa-miR-345-3p, hsa-miR-548s, hsa-miR-4483, hsa-miR-9-5p, hsa-miR-4689, hsa-miR-4726-3p, hsa-miR-450a-1-3p, hsa-miR-29b-2-5p, hsa-miR-31-5p, hsa-miR-6769a-5p, hsa-miR-3153, hsa-miR-421, hsa-miR-1915-3p, hsa-miR-4757-5p, hsa-miR-498-5p, hsa-miR-4796-3p, hsa-miR-18b-3p,
hsa-miR-8055, hsa-miR-520b-3p, hsa-miR-3150b-3p, hsa-miR-5089-5p, hsa-miR-652-3p, hsa-miR-6748-5p, hsa-miR-221-3p, hsa-miR-6718-5p, hsa-miR-484, hsa-miR-6764-5p, hsa-miR-17-5p, hsa-miR-6750-3p, hsa-miR-519d-3p, hsa-miR-4684-5p, hsa-miR-187-3p, hsa-miR-562, hsa-miR-3922-3p, hsa-miR-302a-3p, hsa-miR-106a-5p, hsa-miR-3661, hsa-miR-150-5p, hsa-miR-1283, hsa-miR-4284, hsa-miR-4530, hsa-miR-4708-5p,
hsa-miR-505-3p, hsa-miR-380-5p, hsa-miR-5196-5p, hsa-miR-411-5p, hsa-miR-450b-3p, hsa-miR-8057, hsa-miR-4421, hsa-miR-4713-3p, hsa-miR-328-3p, hsa-miR-4731-5p, hsa-miR-4747-5p, hsa-miR-4267, hsa-miR-7976, hsa-miR-6813-3p, hsa-miR-4714-3p, hsa-miR-4719, hsa-miR-19a-3p, hsa-miR-520g-3p, hsa-miR-659-3p, hsa-miR-563, hsa-miR-6728-5p, hsa-miR-24-3p, hsa-miR-6506-5p, hsa-miR-760, hsa-miR-335-5p,
hsa-miR-129-5p, hsa-miR-138-5p, hsa-miR-1228-3p
